centriole
Mus musculus, Gene Ontology annotations

A cellular organelle, found close to the nucleus in many eukaryotic cells, consisting of a small cylinder with microtubular walls, 300-500 nm long and 150-250 nm in diameter. It contains nine short, parallel, peripheral microtubular fibrils, each fibril consisting of one complete microtubule fused to two incomplete microtubules. Cells usually have two centrioles, lying at right angles to each other. At division, each pair of centrioles generates another pair and the twin pairs form the pole of the mitotic spindle.

Identifier: GO:0005814
Parent terms: is a intracellular membraneless organelle; part of microtubule organizing center
Aspect: cellular component
Evidence codes: IBA biological aspect of ancestor; IDA direct assay; IEA electronic annotation; ISO sequence orthology; ISS sequence or structural similarity

Genes annotated directly (83):
- Tubg1 (tubulin, gamma 1): located in, IDA PMID:18239929; IDA (part of fibroblast) PMID:19004860
- Sclt1 (sodium channel and clathrin linker 1): is active in, IBA | located in, IDA PMID:24469809; ISS; IEA; ISO
- Akna (AT-hook transcription factor): located in, IDA PMID:30787442; IEA
- Dctn1 (dynactin 1): located in, IDA PMID:23386061; IEA; ISO
- Tsks (testis-specific serine kinase substrate): is active in, IBA | located in, IDA PMID:18495105; IEA; ISO
- Odf2 (outer dense fiber of sperm tails 2): located in, IDA (part of fibroblast; part of skin) PMID:16297385; IDA PMID:19625297; IDA PMID:29487109; IEA; 2 more
- Tssk2 (testis-specific serine kinase 2): located in, IDA PMID:18495105; IEA
- Htt (huntingtin): located in, IDA (part of neuron) PMID:21985783; ISO; IEA
- Bnip2 (BCL2/adenovirus E1B interacting protein 2): located in, IDA (part of blastoderm cell) PMID:19117032
- Cep63 (centrosomal protein 63): is active in, IBA | located in, IDA PMID:24240477; IEA
- Ift52 (intraflagellar transport 52): is active in, IBA | located in, IDA PMID:24469809
- Enkd1 (enkurin domain containing 1): located in, IDA PMID:35301795; IEA; ISO
- Kif3a (kinesin family member 3A): located in, IDA PMID:23386061; IEA; ISO
- Crocc (ciliary rootlet coiled-coil, rootletin): is active in, IBA | located in, IDA PMID:16339073; IEA; ISO PMID:24421332
- Ccdc92 (coiled-coil domain containing 92): is active in, IBA | located in, IEA; ISO
- Ift43 (intraflagellar transport 43): located in, IDA PMID:29038301
- Cep89 (centrosomal protein 89): is active in, IBA | located in, IDA PMID:24469809; IEA; ISS; ISO
- Fbf1 (Fas binding factor 1): is active in, IBA | located in, IDA PMID:24469809; ISS; IEA; ISO
- Nin (ninein): is active in, IBA | located in, IDA PMID:15784680; IDA PMID:17227889; IDA PMID:19625297; IDA PMID:24469809; 3 more
- Cntln (centlein, centrosomal protein): is active in, IBA | located in, IEA; ISO
- Ttbk2 (tau tubulin kinase 2): located in, IDA PMID:23141541; IDA (part of fibroblast) PMID:23141541; IDA PMID:24469809; IDA PMID:29038301; 1 more
- Stil (Scl/Tal1 interrupting locus): located in, ISS; IEA; ISO; ISO PMID:22349705
- Gle1 (GLE1 RNA export mediator): located in, ISO | part of, IEA
- Cep350 (centrosomal protein 350): is active in, ISO | located in, ISS; IEA; ISO
- Cplane2 (ciliogenesis and planar polarity effector 2): is active in, IBA | located in, IDA PMID:29038301; IEA; ISO
- Cep164 (centrosomal protein 164): is active in, IBA | located in, IDA PMID:24469809; IDA PMID:26337392; IDA PMID:29038301; IDA PMID:29487109; 4 more
- Cep41 (centrosomal protein 41): located in, IDA PMID:22246503; IEA; ISO
- Rab11a (RAB11A, member RAS oncogene family): located in, IDA PMID:29038301
- Ift20 (intraflagellar transport 20): located in, IDA (part of ciliated epithelial cell) PMID:15337773; IEA
- Nphp4 (nephronophthisis 4 (juvenile) homolog (human)): located in, IDA PMID:29038301
- Cep112 (centrosomal protein 112): is active in, IDA PMID:39349455 | located in, IEA
- Dzip1 (DAZ interacting protein 1): colocalizes with, IEA; ISO | located in, IDA PMID:29487109; IEA
- Pcnt (pericentrin (kendrin)): located in, IDA (part of epithelial cell; part of cerebral cortex) PMID:15037549; IDA (part of ciliated epithelial cell; part of trachea epithelium) PMID:15337773; ISO; ISO PMID:24421332
- Cetn1 (centrin 1): is active in, IBA | located in, IEA; ISO; ISO PMID:18331714; ISO PMID:24421332
- Cby1 (chibby family member 1, beta catenin antagonist): located in, IDA PMID:29487109; IEA; ISO
- Saxo1 (stabilizer of axonemal microtubules 1): is active in, IBA | located in, ISO
- Cep192 (centrosomal protein 192): is active in, IBA | located in, IEA; ISO; ISO PMID:18207742
- Intu (inturned planar cell polarity protein): located in, IDA PMID:29038301; IEA
- Cep250 (centrosomal protein 250): colocalizes with, IEA; ISO | is active in, IBA | located in, IDA PMID:15784680; IDA (part of blastoderm cell) PMID:19117032; IEA; ISO; 1 more
- Ofd1 (OFD1, centriole and centriolar satellite protein): located in, IDA PMID:20230748; IDA PMID:24089205; IDA PMID:29487109; IEA; 1 more
- Plk1 (polo like kinase 1): located in, IDA PMID:27979967
- Cep170 (centrosomal protein 170): is active in, IBA | located in, IDA PMID:23386061; IEA; ISO; ISO PMID:24421332
- Ift81 (intraflagellar transport 81): located in, IDA PMID:29038301
- Cetn3 (centrin 3): located in, IDA PMID:12802058; IDA (part of photoreceptor cell) PMID:24833722; IEA; ISO
- Tedc1 (tubulin epsilon and delta complex 1): located in, IDA PMID:29459677; IEA
- Ahi1 (Abelson helper integration site 1): located in, IDA (part of spermatogonium) PMID:19625297; IDA (part of inner medullary collecting duct) PMID:19625297; IEA
- Dync2i2 (dynein 2 intermediate chain 2): located in, IDA PMID:24183451
- Alms1 (ALMS1, centrosome and basal body associated): colocalizes with, ISO | is active in, IBA | located in, ISO
- Hap1 (huntingtin-associated protein 1): located in, IDA (part of neuron) PMID:21985783
- Cep97 (centrosomal protein 97): is active in, IBA | located in, IEA; ISO
- Ccdc68 (coiled-coil domain containing 68): is active in, IBA | located in, IEA
- Nedd1 (neural precursor cell expressed, developmentally down-regulated gene 1): is active in, IBA | located in, IDA PMID:18239929
- Magi2 (membrane associated guanylate kinase, WW and PDZ domain containing 2): located in, IDA PMID:24608321; IEA
- Cep78 (centrosomal protein 78): is active in, ISS; IEA; ISO | located in, ISO; IEA
- Tedc2 (tubulin epsilon and delta complex 2): located in, IDA PMID:29459677; IEA
- Saxo6 (stabilizer of axonemal microtubules 6): is active in, IBA | located in, IDA PMID:26337392; IEA; ISO
- Smo (smoothened, frizzled class receptor): located in, IDA PMID:29038301
- Fam161a (family with sequence similarity 161, member A): located in, IDA PMID:22791751; IEA; ISO
- Ift88 (intraflagellar transport 88): is active in, IBA | located in, IDA PMID:20230748; IDA PMID:23386061; IDA PMID:24469809; IDA PMID:29038301; 3 more
- Cep120 (centrosomal protein 120): located in, IDA PMID:25251415; IEA; ISO
- Cep43 (centrosomal protein 43): located in, IEA; ISO | part of, IEA
- Ccp110 (centriolar coiled coil protein 110): is active in, IBA | located in, IDA PMID:29038301; IDA PMID:29487109; IEA; ISS; 1 more
- Sdccag8 (serologically defined colon cancer antigen 8): is active in, IBA | located in, IDA (part of cerebral cortex) PMID:25088364; ISS; IEA; ISO
- Rp2 (retinitis pigmentosa 2 homolog): located in, IDA (part of retina) PMID:20106869
- Cpap (centrosome assembly and centriole elongation protein): is active in, IBA | located in, IDA PMID:23213448; ISS; IEA; ISO
- Hyls1 (HYLS1, centriolar and ciliogenesis associated): is active in, IBA | located in, IEA
- Mks1 (MKS transition zone complex subunit 1): located in, IDA PMID:24302887; IDA PMID:29038301
- Atxn10 (ataxin 10): located in, IDA PMID:34970537; IEA
- Sass6 (SAS-6 centriolar assembly protein): is active in, IBA | located in, IDA PMID:24075808; IEA; ISO; ISO PMID:22349705; 1 more
- Cetn2 (centrin 2): is active in, IBA | located in, IDA PMID:11250075; IDA PMID:12802058; IDA PMID:12840069; IDA PMID:18239929; 5 more
- Birc5 (baculoviral IAP repeat-containing 5): located in, ISS; ISO
- Cep290 (centrosomal protein 290): located in, IDA PMID:29038301; IEA; ISO
- Pcm1 (pericentriolar material 1): located in, IDA (part of neuron) PMID:21985783
- Cep128 (centrosomal protein 128): is active in, IBA | located in, IDA (part of germ cell) PMID:35296684; ISS; IEA; ISO
- Cep83 (centrosomal protein 83): is active in, IBA | located in, IDA PMID:23530209; IDA PMID:24469809; ISO; ISS; 1 more
- Odad3 (outer dynein arm docking complex subunit 3): located in, IDA PMID:24067530; IEA
- Cetn4 (centrin 4): is active in, IBA | located in, IDA PMID:12802058; IEA
- Top2a (topoisomerase (DNA) II alpha): colocalizes with, IEA; ISO
- Ift140 (intraflagellar transport 140): located in, IDA PMID:29487109
- Dzip1l (DAZ interacting protein 1-like): colocalizes with, ISO | located in, IDA PMID:29487109; ISS; IEA; ISO
- 2700049A03Rik (RIKEN cDNA 2700049A03 gene): is active in, IBA | located in, IEA
- C2cd3 (C2 calcium-dependent domain containing 3): is active in, IBA | located in, IDA PMID:24469809; ISS; IEA; ISO
- Cchcr1 (coiled-coil alpha-helical rod protein 1): is active in, IBA | located in, ISS; ISO

Genes annotated directly: located in, ISS; IEA; ISO (20):
Agbl4, Bccip, Ccdc15, Ccdc78, Ccnf, Cep104, Cep152, Cep44, Cep85, Cfap20, Dnm2, Kif24, Mapk15, Micall1, Plk4, Poc5, Rab34, Sfi1, Sirt2, Ssna1

Genes annotated directly: located in, ISO (34):
- 1700009N14Rik (RIKEN cDNA 1700009N14 gene)
- Actr1a (ARP1 actin-related protein 1A, centractin alpha)
- Arl2 (ADP-ribosylation factor-like 2)
- Atoh7 (atonal bHLH transcription factor 7)
- Atp5f1d (ATP synthase F1 subunit delta)
- Atp5pf (ATP synthase peripheral stalk subunit F6)
- Bbs9 (Bardet-Biedl syndrome 9)
- Capg (capping actin protein, gelsolin like)
- Ccdc91 (coiled-coil domain containing 91)
- Cdkl1 (cyclin dependent kinase like 1)
- Cntrl (centriolin)
- Cptp (ceramide-1-phosphate transfer protein)
- Diablo (diablo, IAP-binding mitochondrial protein)
- Hspa1a (heat shock protein family A (Hsp70) member 1A)
- Hspa1b (heat shock protein family A (Hsp70) member 1B)
- Lca5 (Leber congenital amaurosis 5 (human))
- Mns1 (meiosis-specific nuclear structural protein 1)
- Park7 (Parkinson disease (autosomal recessive, early onset) 7)
- Ppp1ca (protein phosphatase 1 catalytic subunit alpha)
- Prkcz (protein kinase C, zeta)
- Psma4 (proteasome subunit alpha 4)
- Psma6 (proteasome subunit alpha 6)
- Ptprk (protein tyrosine phosphatase receptor type K)
- Rabl2 (RAB, member RAS oncogene family-like 2)
- Rangap1 (RAN GTPase activating protein 1)
- Rap1gap2 (RAP1 GTPase activating protein 2)
- Rasl2-9 (RAS-like, family 2, locus 9)
- Rbm5 (RNA binding motif protein 5)
- Spef2 (sperm flagellar 2)
- Stat4 (signal transducer and activator of transcription 4)
- Sugt1 (SGT1, suppressor of G2 allele of SKP1 (S. cerevisiae))
- Ttll6 (tubulin tyrosine ligase-like family, member 6)
- Vps37a (vacuolar protein sorting 37A)
- Wdr11 (WD repeat domain 11)

Genes annotated directly: located in, IEA (20):
Lrrcc1, Rock1, Washc1, Cep55, Ccdc120, Nubp1, Rab8a, Ftcd, Tubd1, Cep20, Kif2a, Odf2l, Herc2, Rilpl1, Cibar2, Parp3, Neurl4, Wdr62, Aurka, Nubp2

Genes annotated directly: located in, IEA; ISO (15):
- Bbs4 (Bardet-Biedl syndrome 4)
- Ccdc146 (coiled-coil domain containing 146)
- Ccdc88a (coiled coil domain containing 88A)
- Cep131 (centrosomal protein 131)
- Cfap221 (cilia and flagella associated protein 221)
- Cibar1 (CBY1 interacting BAR domain containing 1)
- Dnah9 (dynein, axonemal, heavy chain 9)
- Lrrc45 (leucine rich repeat containing 45)
- Pla2g3 (phospholipase A2, group III)
- Ran (RAN, member RAS oncogene family)
- Tekt2 (tektin 2)
- Topors (topoisomerase I binding, arginine/serine-rich)
- Tsga10 (testis specific 10)
- Ttc8 (tetratricopeptide repeat domain 8)
- Tubgcp3 (tubulin, gamma complex component 3)

Genes annotated directly: is active in, IBA | located in, ISS; IEA; ISO (19):
- Poc1b (POC1 centriolar protein B)
- Rttn (rotatin)
- Ccdc57 (coiled-coil domain containing 57)
- Cntrob (centrobin, centrosomal BRCA2 interacting protein)
- Wdr90 (WD repeat domain 90)
- Cep135 (centrosomal protein 135)
- Ppp1r35 (protein phosphatase 1, regulatory subunit 35)
- Armc9 (armadillo repeat containing 9)
- Mphosph9 (M-phase phosphoprotein 9)
- Cep76 (centrosomal protein 76)
- Stard9 (StAR related lipid transfer domain containing 9)
- Ccsap (centriole, cilia and spindle associated protein)
- Agbl2 (ATP/GTP binding protein-like 2)
- Spice1 (spindle and centriole associated protein 1)
- Plk2 (polo like kinase 2)
- Cep295 (centrosomal protein 295)
- Poc1a (POC1 centriolar protein A)
- Cep19 (centrosomal protein 19)
- Cep162 (centrosomal protein 162)

Genes annotated directly: is active in, IBA (6):
- D7Ertd443e (DNA segment, Chr 7, ERATO Doi 443, expressed)
- Saxo2 (stabilizer of axonemal microtubules 2)
- Agbl3 (ATP/GTP binding protein-like 3)
- Cep295nl (CEP295 N-terminal like)
- Crocc2 (ciliary rootlet coiled-coil, rootletin family member 2)
- Fbxw8 (F-box and WD-40 domain protein 8)
